Organism: Homo sapiens
Source: miEAA, miRPathDB GO Biological process mature

microRNAs (7):
- hsa-miR-144-3p
- hsa-miR-29b-3p
- hsa-miR-574-3p
- hsa-miR-21-5p
- hsa-miR-155-3p
- hsa-miR-146a-5p
- hsa-miR-16-1-3p

microRNA set: regulation of interleukin-23 production
